GO term: synaptonemal complex organization
Species: Rattus norvegicus
Database: Gene Ontology annotations
Description: A process that is carried out at the cellular level which results in the assembly, arrangement of constituent parts, or disassembly of a synaptonemal complex. A synaptonemal complex is a proteinaceous scaffold formed between homologous chromosomes during meiosis.
Identifier: GO:0070193
Synonyms: synaptonemal complex organisation
Parent terms: is a chromosome organization
Child terms with annotated genes: synaptonemal complex assembly (27); synaptonemal complex disassembly (2)
Aspect: biological process
Evidence codes: IEA electronic annotation; ISO sequence orthology

Genes annotated directly (4):
- Fbxo47 (F-box protein 47): involved in, ISO
- Syce1 (synaptonemal complex central element protein 1): involved in, IEA
- Syce1l (synaptonemal complex central element protein 1-like): involved in, IEA
- Ube2b (ubiquitin-conjugating enzyme E2B): acts upstream of or within, ISO

Further genes annotated to more specific terms (27):
- Tex12 (testis expressed 12)
- Spo11 (SPO11 initiator of meiotic double strand breaks)
- C14h1orf146 (similar to human chromosome 1 open reading frame 146)
- Sycp3 (synaptonemal complex protein 3)
- Sycp1 (synaptonemal complex protein 1)
- Mcmdc2 (minichromosome maintenance domain containing 2)
- Terb2 (telomere repeat binding bouquet formation protein 2)
- Mlh3 (mutL homolog 3)
- Meioc (meiosis specific with coiled-coil domain)
- Rec8 (REC8 meiotic recombination protein)
- Syce2 (synaptonemal complex central element protein 2)
- Hormad2 (HORMA domain containing 2)
- Rad21l1 (RAD21 cohesin complex component like 1)
- Plk1 (polo-like kinase 1)
- Syce3 (synaptonemal complex central element protein 3)
- Ehmt2 (euchromatic histone lysine methyltransferase 2)
- Syde1 (synapse defective Rho GTPase activating protein 1)
- Shoc1 (shortage in chiasmata 1)
- Trip13 (thyroid hormone receptor interactor 13)
- Cpeb1 (cytoplasmic polyadenylation element binding protein 1)
- Hspa2 (heat shock protein family A (Hsp70) member 2)
- Hormad1 (HORMA domain containing 1)
- Ago4 (argonaute RISC component 4)
- Bag6 (BAG cochaperone 6)
- Tex11 (testis expressed 11)
- Six6os1 (Six6 opposite strand transcript 1)
- Tex15 (testis expressed 15, meiosis and synapsis associated)
